Organism: Homo sapiens
Source: DoRothEA, low-confidence levels D and E
Confidence scale: A (highest, curated) to E (lowest, predicted from motifs or co-expression)

Confidence E, positive mode of regulation (405):
AASDH, ABCA10, ABHD10, ACVR2B, ADD3, AGBL3, AGK, ALDH5A1, ALG10B, ALG6, ANAPC4, ANKAR, ANKMY2, ANKRD23, AP3M2, AP4B1, APLF, APOBEC3D, ARHGAP12, ARL10, ARL17B, ARPIN, ATF7IP, ATM, ATXN3,
BBS10, BCLAF3, BET1, BIVM, BLOC1S5, BRD10, BTBD8, BTN3A1, BTN3A3, C12orf76, C15orf40, C17orf75, C21orf58, C2CD5, C2orf68, C8orf44, CAPRIN2, CAPS2, CARF, CBFA2T2, CBR4, CCDC146, CCDC152, CCDC191, CCDC30,
CCDC66, CD47, CDAN1, CDC16, CDK13, CEP43, CEP44, CEP78, CEP97, CFAP418, CFAP70, CHIC1, CLASP2, CLEC2D, CLK4, CNNM3, COG7, COMMD3, COPS7B, COX11, CPEB3, CPOX, CRBN, CRYZL1, CSRNP3,
CTPS2, CXXC4, CYB5R5, CYP4V2, DCAF17, DCP1B, DDX17, DFFB, DGKE, DIP2A, DMTF1, DNMT3B, DORIP1, DPY19L4, E2F5, EFCAB7, EHMT2, EIF2AK2, ENDOV, EPM2AIP1, ERCC6, ETFBKMT, FAM111A, FAM149B1, FAM227B,
FANCL, FBXL4, FBXO48, FMR1, FPGT, FRA10AC1, GATAD1, GDF9, GDPD1, GIT2, GLCCI1, GOLGA8N, GOPC, GPALPP1, GPATCH1, GPRASP3, HAUS3, HEMK2, HFE, HLTF, HSDL1, HYCC2, HYKK, ICE2, IFIT1,
IFIT2, IFT172, IFT81, IGIP, ING4, INTS4, INTS6L, KANSL1L, KBTBD3, KCTD7, KIF3A, KLHDC1, KLHL28, KMT5B, KPNA5, KRIT1, L3MBTL1, LRIG2, LRRC37B, LUC7L3, MAP3K1, MAPKAPK2, MARF1, MBTD1, METTL25,
METTL4, MFSD8, MICU3, MITD1, MLH3, MORC3, MRE11, MRS2, MSS51, MTA3, MTAP, MTX3, N4BP2L2, NAALAD2, NAB1, NAPB, NAPEPLD, NBPF1, NBPF11, NHLRC2, NHLRC3, NPRL2, NRIP2, NSD3, NUDT6,
NUMB, OGG1, OPHN1, ORC4, OSGEPL1, P2RX7, PAN3, PARP16, PCMTD1, PCMTD2, PEX1, PIP4K2B, PMS1, PNISR, POGZ, POLG2, POLI, PPIL3, PPOX, PPP1R3E, PROX2, PRR4, PSIP1, PTCD2, PTGR3,
PTPN4, PURA, PUS7L, R3HDM2, RABL2A, RABL2B, RAD54B, RALGPS1, RASA2, RAVER2, RBM26, RBM41, RBM43, RBM4B, RNASEL, RNF170, RNPC3, RSRP1, RUFY2, RWDD3, S100PBP, SANBR, SASS6, SAXO6, SCAI,
SENP7, SETD4, SETDB2, SH3YL1, SKP2, SLC25A30, SLC25A40, SLC35A1, SLC35E2A, SLC35E2B, SLC46A1, SLF2, SLX4IP, SMAD5, SMIM8, SNAPC3, SNHG28, SNRNP48, SOS1, SP110, SPAG8, SPATA7, SPEF2, SPIN2A, SPIN3,
STX16, STX7, SUPT20H, SWT1, TASOR, TBL1XR1, TCEANC, TCEANC2, TCHP, TDRD3, TET1, THAP6, TIA1, TIAL1, TLR5, TMEM14A, TMEM25, TMEM260, TMEM65, TMEM68, TNRC6B, TOGARAM1, TRAPPC2, TRERF1, TRIM2,
TRIM52, TRIM65, TRIM68, TRIM73, TRMT10B, TRMT13, TSLIG2, TTC14, TTC5, UBN2, USP21, USP28, USP30, USP48, VAMP1, VPS36, VPS45, WDR27, WDSUB1, XPO7, XYLT2, YIPF4, ZBED11, ZBED8, ZBTB1,
ZBTB14, ZBTB25, ZBTB26, ZBTB37, ZBTB41, ZC3H12B, ZC3H6, ZFP2, ZFP28, ZFP30, ZFP62, ZFP69, ZFP82, ZFP90, ZKSCAN3, ZMYM1, ZMYM3, ZMYM4, ZMYM6, ZNF133, ZNF175, ZNF181, ZNF182, ZNF19, ZNF211,
ZNF225, ZNF227, ZNF233, ZNF235, ZNF236, ZNF248, ZNF250, ZNF253, ZNF260, ZNF280D, ZNF283, ZNF30, ZNF302, ZNF318, ZNF320, ZNF322, ZNF33B, ZNF345, ZNF382, ZNF383, ZNF391, ZNF397, ZNF429, ZNF443, ZNF445,
ZNF461, ZNF471, ZNF491, ZNF493, ZNF506, ZNF512, ZNF514, ZNF517, ZNF518A, ZNF519, ZNF527, ZNF540, ZNF546, ZNF549, ZNF559, ZNF563, ZNF566, ZNF568, ZNF571, ZNF577, ZNF585A, ZNF594, ZNF599, ZNF605, ZNF606,
ZNF607, ZNF616, ZNF621, ZNF623, ZNF624, ZNF626, ZNF630, ZNF652, ZNF674, ZNF678, ZNF680, ZNF684, ZNF717, ZNF737, ZNF775, ZNF776, ZNF780A, ZNF780B, ZNF781, ZNF785, ZNF789, ZNF790, ZNF793, ZNF836, ZNF84,
ZNF846, ZNF862, ZNF875, ZNF91, ZSCAN26

Transcription factor: ZFP14 (ZFP14 zinc finger protein)
